Organism: Homo sapiens
Source: DisGeNET, all sources
Class: Disease or Syndrome

Score 0.3 or more (5):
DHCR24 HMGCR LDLR LSS FLOT1

Score below 0.1, mostly text-mined (5):
CRP, EEF1A2, IL6, TLR2, PER2

Disease: Acute Q fever
UMLS: C0519066
